GO term: symbiont-mediated evasion of host innate immune response
Species: Candida tropicalis MYA-3404
Database: Gene Ontology annotations
Description: A process by which a symbiont avoids recognition by host's innate immune response by altering, concealing or destroying a conserved symbiont molecule recognized by the host. The host is defined as the larger of the organisms involved in a symbiotic interaction.
Identifier: GO:0141043
Synonyms: evasion of host innate immune response
Parent terms: is a symbiont-mediated evasion of host immune response
Aspect: biological process
Evidence codes: IEA electronic annotation

Genes annotated directly (1):
- NMD5 (Nmd5p): acts upstream of or within, IEA
